TG(14:1(9Z)/18:3(6Z,9Z,12Z)/18:3(9Z,12Z,15Z))
Homo sapiens, Harmonizome dataset HMDB Metabolites of Enzymes

Link: http://www.hmdb.ca/metabolites/HMDB48108
Set type: metabolite
Association: protein-metabolite associations by manual literature curation
Measurement: association by literature curation

Genes (34):
PLB1 PNLIPRP1 CPT1A LIPF MOGAT2 APOA5 APOB PNLIP LIPC DGAT1 MGLL APOC3 PNLIPRP2 CES1 APOA1 CPT2 MOGAT3 MTTP APOE PNPLA4 LIPG PNPLA3 DGAT2 APOA4 CEL
CETP LPL CD36 MOGAT1 LIPA P4HB CPT1B SLC27A1 LIPE
